# hsa-miR-582-3p

Organism: Homo sapiens
Source: Harmonizome dataset TargetScan Predicted Nonconserved microRNA Targets
Set type: microRNA
Association: target gene-microRNA associations predicted using nonconserved miRNA seed sequences
Measurement: association by computational motif search

Genes (341):
MAMDC2, DLAT, USP38, DRAM1, KMT2E, EP400, DELEC1, MATCAP2, PABPC3, BLTP3B, GAREM1, PGP, LRRK2, CDK7, PTP4A1, PRDM4, PTEN, CMC2, HOATZ, RNF149, GPR160, HTRA4, RAB6A, TNFSF4, CEP85,
TSPAN19, PDX1, KRT32, UBXN2A, RHOA, MACF1, FBXL3, SKAP2, DBI, EPS8L2, ACTR10, ODF2L, UCP3, TP73, FBN2, ZNF566, GPC4, TCAF1, E2F7, TBC1D4, TTLL2, SMAD1, PLLP, AKIRIN2, MBD1,
RNF217, SLC26A9, TMEFF1, ISCA2, CLDN22, SCN2A, CSNK1G3, BNIPL, CA10, HADH, DYNLT5, TFAM, MSANTD3-TMEFF1, VSX1, UCHL5, RLIM, ARHGAP24, PLIN2, ZKSCAN7, CDKN1B, MARCKS, KRT2, ZNF208, FTSJ1, SACK1C,
LCORL, PAAF1, FAM81A, ARL15, UGGT1, YIPF6, CHRNA3, PPA2, BZW2, DNAAF19, DAW1, EVPLL, TENT4A, MCM3, NAT1, SERINC5, TRIM7, CDH10, CDK14, NFRKB, PHTF2, LYSMD3, RTL8C, OVCA2, MAP6D1,
IDI1, MBIP, ZBTB20, RPL13A, FUNDC2, PRG4, ARL8A, RTL9, LOC100130705, FBXO33, ZMYM3, FANCF, BCCIP, NSUN4, HELZ, C18orf63, ANP32B, PEAK1, FNBP4, SLC60A2, MANBA, BRIP1, RWDD2B, CP, FCRL2,
BRPF3, LPGAT1, PKHD1, DNAJC27, MRC1, ESPNL, FLT4, CLEC2B, BMERB1, CIT, RTL8A, GSK3B, IGSF1, C11orf58, H2AZ2, MRPL57, NFS1, GAL3ST1, TMEM33, ABCB11, GOLGA6C, RPAP3, MIS12, LYPD1, MYCBP,
THAP9, DPH1, TSLIG3B, SCN7A, TIPE3, AGL, NFIL3, RPL10A, MMS22L, RBM3, NRBF2, WIPF1, KRABD1, RAP2B, HS2ST1, TBC1D8B, TMEM70, SYT13, KDELR3, CASD1, POLH, ZC3H8, RHBDF2, PROK1, NET1,
TMCC1, IQCH, TASP1, GMNC, DSEL, ZNF384, SRP72, SLC25A20, NEK7, NR2C1, KCTD12, PEX14, TFPI2, LRP2, MACC1, DNM3, ALKBH8, CACYBP, MIER1, ARHGEF7, AKAP1, MRPL19, ZBTB8A, BEX4, ZNF445,
PDHA1, CTSV, RUFY2, TP53RK, NHLRC2, NREP, TKTL2, ATP5F1A, CHST11, U2AF1, CDCA8, SKA3, TSC22D2, ITGAV, ZMYM5, MARK1, LINC02860, RHBDD3, CEP120, EP300, CHD9, RP1, ISCA1, ARFRP1, ZNF138,
KCNG3, KLHL25, RCAN1, AAK1, COL4A6, ZFP14, PGGT1B, ABCC4, KIF13A, RPS20, MAP4K4, PCDHGA7, SEMA3D, WDR17, ARL14EP, RPRML, KPNA3, RTL8B, LIX1L, GPM6B, SLC25A30, DNAJC21, DGAT2, RUFY3, C2orf68,
TOR1AIP2, CRLS1, PTPN11, HOXA4, ANGPT1, ENTPD7, FOXC1, ACACA, SYNPR, NUCKS1, IDS, RIN2, PDGFC, MROH9, PGRMC2, BTG1, ASAP2, ZNF461, LYST, AMACR, CEP57, RO60, FEM1C, RPGR, TENT5C,
ARHGAP21, DENR, C1QTNF3, MIS18BP1, KRT1, ZC3H12C, GEMIN7, PNMA1, NPAS2, ADGRF3, DCK, HMBS, GDPD1, KLHL12, C6orf62, PIGY, SCML2, PCSK6, PPP6R3, CLIP1, IKBIP, ZFYVE16, FBXW8, RGPD1, CDH9,
PTBP3, NIN, PARG, FBXL19, IKZF3, ARHGEF17, PROSER1, GRIN2B, OGA, PLEKHH2, PUDP, KLHL6, LINC02872, SCYL2, ARL4A, OAS2, GTF3C5, CAMK4, CFAP418, CLIP4, MEF2A, EMP2, SLC16A1, TMEM182, XRRA1,
ATG14, MGAT4A, TEX19, KDM5D, CEBPG, UBFD1, ATP1B4, SOX17, RHOQ, HEATR3, NSUN5, TBL1XR1, MAN1A1, STC1, DOCK2, HP1BP3

Link: http://www.targetscan.org/cgi-bin/targetscan/vert_70/targetscan.cgi?mirg=hsa-miR-582-3p
